regulation of cellular ketone metabolic process (GO:0010565)
Homo sapiens, miEAA, GO Annotations indirect mature

microRNAs (112):
hsa-miR-100-5p, hsa-miR-103a-3p, hsa-miR-10a-5p, hsa-miR-10b-5p, hsa-miR-122-5p, hsa-miR-1233-5p, hsa-miR-124-3p, hsa-miR-1249-5p, hsa-miR-125b-5p, hsa-miR-1266-5p, hsa-miR-1273h-5p, hsa-miR-129-5p, hsa-miR-1305, hsa-miR-130a-3p, hsa-miR-130b-3p, hsa-miR-130b-5p, hsa-miR-1321, hsa-miR-141-3p, hsa-miR-149-3p, hsa-miR-15a-5p, hsa-miR-15b-5p, hsa-miR-16-5p, hsa-miR-182-5p, hsa-miR-195-5p, hsa-miR-196b-5p,
hsa-miR-19a-3p, hsa-miR-19b-3p, hsa-miR-20a-5p, hsa-miR-21-5p, hsa-miR-2110, hsa-miR-22-3p, hsa-miR-2277-5p, hsa-miR-25-3p, hsa-miR-25-5p, hsa-miR-26b-5p, hsa-miR-27a-5p, hsa-miR-30b-3p, hsa-miR-30c-1-3p, hsa-miR-30c-2-3p, hsa-miR-30c-5p, hsa-miR-3178, hsa-miR-3197, hsa-miR-335-3p, hsa-miR-335-5p, hsa-miR-33a-5p, hsa-miR-34a-3p, hsa-miR-34a-5p, hsa-miR-3612, hsa-miR-3671, hsa-miR-3689a-3p,
hsa-miR-3689b-3p, hsa-miR-3689c, hsa-miR-3689d, hsa-miR-3937, hsa-miR-4274, hsa-miR-4313, hsa-miR-4426, hsa-miR-4443, hsa-miR-4510, hsa-miR-4518, hsa-miR-4530, hsa-miR-4647, hsa-miR-4651, hsa-miR-4662b, hsa-miR-4699-5p, hsa-miR-4728-5p, hsa-miR-4739, hsa-miR-4753-3p, hsa-miR-4755-3p, hsa-miR-4756-5p, hsa-miR-4779, hsa-miR-4802-5p, hsa-miR-5006-5p, hsa-miR-510-5p, hsa-miR-519c-3p,
hsa-miR-519d-3p, hsa-miR-548d-5p, hsa-miR-5692a, hsa-miR-607, hsa-miR-608, hsa-miR-6085, hsa-miR-6089, hsa-miR-6127, hsa-miR-6129, hsa-miR-6130, hsa-miR-6133, hsa-miR-650, hsa-miR-658, hsa-miR-6731-5p, hsa-miR-6756-5p, hsa-miR-6757-5p, hsa-miR-6766-5p, hsa-miR-6778-5p, hsa-miR-6779-5p, hsa-miR-6780a-5p, hsa-miR-6785-5p, hsa-miR-6788-5p, hsa-miR-6797-5p, hsa-miR-6798-5p, hsa-miR-6799-5p,
hsa-miR-6807-5p, hsa-miR-6813-5p, hsa-miR-6851-5p, hsa-miR-6858-3p, hsa-miR-6871-5p, hsa-miR-6878-5p, hsa-miR-6883-5p, hsa-miR-7106-5p, hsa-miR-7108-3p, hsa-miR-8085, hsa-miR-9-3p, hsa-miR-9-5p
